Organism: Homo sapiens
Source: Probes & Drugs

Targets (6):
- CA12 (carbonic anhydrase 12): biochemical pActivity 7.39
- CA1 (carbonic anhydrase 1): biochemical pActivity 5.96
- CA9 (carbonic anhydrase 9): biochemical pActivity 7.64
- RAB9A (RAB9A, member RAS oncogene family): biochemical pActivity 6.55
- RORC (RAR related orphan receptor C): biochemical pActivity 5.2
- NPC1 (NPC intracellular cholesterol transporter 1): biochemical pActivity 7.05

Compound: PD217445
